# cerebellar granule cell precursor proliferation (GO:0021930)

Organism: Homo sapiens
Source: miEAA, GO Annotations indirect mature

microRNAs (145):
hsa-let-7a-3p, hsa-let-7b-3p, hsa-let-7f-1-3p, hsa-let-7f-2-3p, hsa-miR-101-3p, hsa-miR-106a-5p, hsa-miR-106b-5p, hsa-miR-10a-5p, hsa-miR-10b-5p, hsa-miR-1179, hsa-miR-1185-1-3p, hsa-miR-1185-2-3p, hsa-miR-1246, hsa-miR-1250-3p, hsa-miR-127-5p, hsa-miR-1277-3p, hsa-miR-1277-5p, hsa-miR-129-5p, hsa-miR-1290, hsa-miR-1292-3p, hsa-miR-137-3p, hsa-miR-142-3p, hsa-miR-144-3p, hsa-miR-1468-3p, hsa-miR-1471,
hsa-miR-147a, hsa-miR-153-5p, hsa-miR-154-3p, hsa-miR-155-5p, hsa-miR-17-5p, hsa-miR-186-5p, hsa-miR-18a-5p, hsa-miR-18b-5p, hsa-miR-190a-3p, hsa-miR-1913, hsa-miR-19a-3p, hsa-miR-19b-3p, hsa-miR-2054, hsa-miR-20a-5p, hsa-miR-20b-5p, hsa-miR-2113, hsa-miR-218-5p, hsa-miR-222-3p, hsa-miR-223-5p, hsa-miR-297, hsa-miR-300, hsa-miR-3133, hsa-miR-3167, hsa-miR-3171, hsa-miR-32-3p,
hsa-miR-324-3p, hsa-miR-335-5p, hsa-miR-33b-3p, hsa-miR-33b-5p, hsa-miR-3611, hsa-miR-3613-5p, hsa-miR-3622a-3p, hsa-miR-3622b-3p, hsa-miR-3646, hsa-miR-3662, hsa-miR-3667-3p, hsa-miR-374a-5p, hsa-miR-374b-5p, hsa-miR-377-3p, hsa-miR-381-3p, hsa-miR-3924, hsa-miR-4313, hsa-miR-4453, hsa-miR-449c-3p, hsa-miR-4536-5p, hsa-miR-4538, hsa-miR-4635, hsa-miR-4641, hsa-miR-4643, hsa-miR-466,
hsa-miR-4666a-3p, hsa-miR-4668-5p, hsa-miR-4690-3p, hsa-miR-4698, hsa-miR-4725-5p, hsa-miR-4735-3p, hsa-miR-4749-3p, hsa-miR-4750-3p, hsa-miR-4775, hsa-miR-4781-3p, hsa-miR-4786-3p, hsa-miR-4789-3p, hsa-miR-483-3p, hsa-miR-485-3p, hsa-miR-487a-3p, hsa-miR-5010-3p, hsa-miR-5011-5p, hsa-miR-504-5p, hsa-miR-506-5p, hsa-miR-515-3p, hsa-miR-515-5p, hsa-miR-519d-3p, hsa-miR-519d-5p, hsa-miR-519e-3p, hsa-miR-519e-5p,
hsa-miR-526b-3p, hsa-miR-539-3p, hsa-miR-548aj-5p, hsa-miR-548aw, hsa-miR-548az-5p, hsa-miR-548f-5p, hsa-miR-548g-5p, hsa-miR-548t-5p, hsa-miR-548x-5p, hsa-miR-5580-3p, hsa-miR-567, hsa-miR-5685, hsa-miR-5695, hsa-miR-595, hsa-miR-603, hsa-miR-621, hsa-miR-622, hsa-miR-656-3p, hsa-miR-670-3p, hsa-miR-6734-3p, hsa-miR-6740-3p, hsa-miR-6765-3p, hsa-miR-6769a-3p, hsa-miR-6818-5p, hsa-miR-6856-3p,
hsa-miR-6867-5p, hsa-miR-6870-3p, hsa-miR-6882-3p, hsa-miR-6887-3p, hsa-miR-6892-3p, hsa-miR-7-5p, hsa-miR-7108-3p, hsa-miR-7109-3p, hsa-miR-758-3p, hsa-miR-7843-3p, hsa-miR-7848-3p, hsa-miR-8076, hsa-miR-8086, hsa-miR-8485, hsa-miR-873-5p, hsa-miR-876-5p, hsa-miR-92a-3p, hsa-miR-93-5p, hsa-miR-942-5p, hsa-miR-98-3p
